hk2
Homo sapiens, Harmonizome dataset GeneRIF Biological Term Annotations

hexokinase 2. Hexokinases phosphorylate glucose to produce glucose-6-phosphate, the first step in most glucose metabolism pathways. This gene encodes hexokinase 2, the predominant form found in skeletal muscle. It localizes to the outer membrane of mitochondria. Expression of this gene is insulin-responsive, and studies in rat suggest that it is involved in the increased rate of glycolysis seen in rapidly growing cancer cells. [provided by RefSeq, Apr 2009] (NCBI Entrez Gene Database, 3099)

Set type: biological term
Association: gene-biological term associations from literature-supported statements describing functions of genes
Measurement: association by literature curation

Genes (64):
ADORA1 ADORA2A AKT1 BMP5 BMP6 CALR CCL2 CCL5 CCN2 CD28 CD36 CD40 CD74 CHKA DRD1 DUSP1 DUSP5 DUSP6 FN1 FOLH1 FXYD2 GLIPR2 GUCY1B1 HIF1A HK2
ICAM1 IFNG IL1B ILK KLK1 KLK2 KLK3 MAPK1 MAPK3 MAPK7 MIR143 MIR145 MIR155 MKI67 NCK2 NFKB1 NPPA NPR1 NR1H3 OGG1 PCA3 PDHA1 PFKFB2 PIM1 PKM
PPARG PRKN PSCA SLC2A1 SLC2A3 SMAD3 TGFB1 TLR4 TNF TRAF4 UCA1 USF2 VHL VIP
